Organism: Mus musculus
Source: Enrichr library KOMP2 Mouse Phenotypes 2022
Set type: genes associated with a phenotype
Resource: https://www.mousephenotype.org/

Genes (11):
- Amelx (amelogenin, X-linked)
- Colec10 (collectin sub-family member 10)
- Duoxa2 (dual oxidase maturation factor 2)
- Fbn2 (fibrillin 2)
- Gmpr (guanosine monophosphate reductase)
- Lrrk1 (leucine-rich repeat kinase 1)
- Runx2 (runt related transcription factor 2)
- Sik3 (SIK family kinase 3)
- Spred1 (sprouty protein with EVH-1 domain 1, related sequence)
- Ttc28 (tetratricopeptide repeat domain 28)
- Twist1 (twist basic helix-loop-helix transcription factor 1)

Gene set: Abnormal Zygomatic Bone Morphology (MP:0005270)
